# LINC00411

Organism: Homo sapiens
Source: Enrichr library lncHUB lncRNA Co-Expression
Set type: genes whose expression correlates most with the named gene across public RNA-seq samples
Resource: https://amp.pharm.mssm.edu/lnchub/

Genes (100):
OR1L4, PDE4B, KPNA6, PLEKHA8, CYP4Z1, KCNRG, OR2A14, KMT2C, H3-4, POU5F2, CD160, DCLRE1C, TRIM56, ERV3-1, ZNF460, CDR1, BTBD18, PCLO, EBLN2, SPDYE16, MYSM1, KIAA0825, PATJ, MXRA5, H2BC9,
APLF, SPDYE2, KMT2E, ZNF124, UBE4A, NOTCH2NLA, ELOA3P, QSER1, DSPP, SLFNL1, SPDYE21, TDRD1, TNIP3, TRRAP, KDM7A, NBPF19, VPS13B, ACKR2, SPDYE1, GNAT2, COG5, OR1L6, GPR21, TULP4, MACF1,
OR2A2, ETDC, ACTR3C, ZNF3, TXLNA, ACP6, MAK, NSD1, HIVEP2, ELOA3BP, CASP14, CDK13, CCDC71L, ZNF462, USP24, ELOA3DP, GJA9, ZNF117, OCLM, OR2A12, ANKRD61, ANKRD36C, MTHFD2L, HIVEP3, KYNU,
ZNF81, ADAM32, PRR14L, A3GALT2, AGO3, ZSCAN20, PIK3R1, ZKSCAN1, GPR52, ZNF454, BIRC6, PRRC2C, GPR18, GPR135, MROH9, S100PBP, ZBED6, GDAP2, HIVEP1, ZFP69B, NBPF26, SPDYE2B, ZMYM4, RBM15, SPDYE5
